negative regulation of endothelial cell apoptotic process
Mus musculus, Gene Ontology annotations

Any process that stops, prevents or reduces the frequency, rate or extent of endothelial cell apoptotic process.

Identifier: GO:2000352
Synonyms: negative regulation of apoptosis of endothelial cells; negative regulation of endothelial cell programmed cell death by apoptosis; negative regulation of killing of endothelial cells; negative regulation of programmed cell death of endothelial cells by apoptosis; negative regulation of programmed cell death, endothelial cells
Parent terms: is a negative regulation of apoptotic process; is a regulation of endothelial cell apoptotic process
Regulates: negatively regulates endothelial cell apoptotic process
Aspect: biological process
Evidence codes: IDA direct assay; IEA electronic annotation; IGI genetic interaction; IMP mutant phenotype; ISO sequence orthology; ISS sequence or structural similarity

Genes annotated directly (12):
- Sema5a (sema domain, seven thrombospondin repeats (type 1 and type 1-like), transmembrane domain (TM) and short cytoplasmic domain, (semaphorin) 5A): involved in, IDA PMID:19850054
- Abl1 (Abl proto-oncogene 1, non-receptor tyrosine kinase): acts upstream of or within, IGI with Abl2 PMID:23840065 | involved in, IEA
- Il10 (interleukin 10): involved in, IGI with Tnf PMID:26808574
- Pdpk1 (3-phosphoinositide dependent protein kinase 1): involved in, IEA
- Angptl4 (angiopoietin-like 4): acts upstream of or within, IDA (negatively regulates endothelial cell apoptotic process) PMID:10698685
- Itgb3 (integrin beta 3): involved in, ISO; IEA
- Cdh5 (cadherin 5): acts upstream of, ISO
- Braf (B-Raf proto-oncogene, serine/threonine kinase): acts upstream of or within, IMP (negatively regulates endothelial cell apoptotic process) PMID:9207797
- Abl2 (ABL proto-oncogene 2, non-receptor tyrosine kinase): acts upstream of or within, IGI with Abl1 PMID:23840065 | involved in, IEA
- Tek (TEK receptor tyrosine kinase): involved in, IMP PMID:11375937
- Tert (telomerase reverse transcriptase): involved in, ISO; IEA
- Ramp2 (receptor (calcitonin) activity modifying protein 2): involved in, IMP PMID:18097473; ISO

Genes annotated directly: involved in, ISS; IEA; ISO (6):
Gas6, Gata3, Kdr, Krit1, Scg2, Tnip2

Genes annotated directly: involved in, IEA; ISO (9):
- Angpt1 (angiopoietin 1)
- Fgb (fibrinogen beta chain)
- Gata2 (GATA binding protein 2)
- Icam1 (intercellular adhesion molecule 1)
- Il13 (interleukin 13)
- Mapk7 (mitogen-activated protein kinase 7)
- Nfe2l2 (nuclear factor, erythroid derived 2, like 2)
- Pak4 (p21 (RAC1) activated kinase 4)
- Tnfaip3 (tumor necrosis factor, alpha-induced protein 3)

Genes annotated directly: involved in, ISO (6):
Fgg Fga Ndnf Fgf21 Serpine1 Il4
